Organism: Drosophila melanogaster
Source: Gene Ontology annotations
Aspect: biological process
Evidence codes: IDA direct assay

Genes annotated directly (1):
- NAAT1 (Nutrient Amino Acid Transporter 1): involved in, IDA PMID:18718864

Further genes annotated to more specific terms (49):
MFS9, CG43066, CG13743, path, dmGlut, Eaat1, CG1628, CG7888, CG16700, CG1607, acs, CG8850, kar, CG43693, VGlut, JhI-21, CG15279, polyph, CG13784, Ctns, CG7255, CG4995, Eaat2, CG5535, CG1698,
CG30394, Sfxn2, CG4476, CG32079, CG8785, sbm, mnd, Ntl, aralar1, CG13384, gb, Ucp4A, Sfxn1-3, CG1265, GC2, CD98hc, CG32081, slif, bdg, CG5646, GC1, CG4991, List, tadr

GO term: L-amino acid transport
The directed movement of L-enantiomer amino acids into, out of or within a cell, or between cells, by means of some agent such as a transporter or pore.
Identifier: GO:0015807
Parent terms: is a amino acid transport; is a carboxylic acid transport; is a nitrogen compound transport
Child terms with annotated genes: L-alanine transport (1); L-cystine transport (1); L-leucine transport (1); proline transport (1); L-serine transport (2); L-glutamate import (7); L-lysine transport (5); L-alpha-amino acid transmembrane transport (47)
